GO term: antigen processing and presentation of exogenous peptide antigen via MHC class II
Species: Canis lupus familiaris
Database: Gene Ontology annotations
Description: The process in which an antigen-presenting cell expresses a peptide antigen of exogenous origin on its cell surface in association with an MHC class II protein complex. The peptide antigen is typically, but not always, processed from a whole protein.
Identifier: GO:0019886
Synonyms: exogenous peptide antigen processing and presentation via MHC class II
Parent terms: is a antigen processing and presentation of exogenous peptide antigen; is a antigen processing and presentation of peptide antigen via MHC class II
Aspect: biological process
Evidence codes: IBA biological aspect of ancestor; IEA electronic annotation; ISS sequence or structural similarity; NAS non-traceable author statement

Genes annotated directly (7):
- CTSE (cathepsin E): involved in, IBA; IEA
- CTSS (cathepsin S): involved in, IEA; ISS
- FCER1G (Fc epsilon receptor Ig): involved in, IEA
- HLA-DMB: involved in, IBA; IEA
- IL10 (interleukin 10): involved in, NAS PMID:8746793
- LGMN (legumain): involved in, IEA
- PIKFYVE (phosphoinositide kinase, FYVE-type zinc finger containing): involved in, IEA

Genes annotated directly: involved in, IBA (13):
A0A8I3P4A1, A0A8I3P6S7, A0A8I3PB96, A0A8I3PTF6, A0A8I3Q620, A0A8I3QCF9, A0A8I3QZI7, B2M, DLA-DQA1, DLA-DRB1, HLA-DMA, HLA-DOA, HLA-DQB2
